Pathway: Rac 1 Cell Motility Signaling Pathway
Species: Mus musculus
Database: SMPDB, Enrichment Map gene sets
Identifier: SMP0063795
Note: members projected from human orthologs

Genes (20):
- Actb (actin, beta)
- Arfip2 (ARF interacting protein 2)
- Cap1 (cyclase associated actin cytoskeleton regulatory protein 1)
- Ccnd1 (cyclin D1)
- Ccnd3 (cyclin D3)
- Cdk5 (cyclin dependent kinase 5)
- Cdkn1a (cyclin dependent kinase inhibitor 1A)
- Cfl1 (cofilin 1, non-muscle)
- Limk1 (LIM domain kinase 1)
- Map3k1 (mitogen-activated protein kinase kinase kinase 1)
- Myl2 (myosin, light polypeptide 2, regulatory, cardiac, slow)
- Mylk (myosin, light polypeptide kinase)
- Pak1 (p21 (RAC1) activated kinase 1)
- Pcna (proliferating cell nuclear antigen)
- Pdgfra (platelet derived growth factor receptor, alpha polypeptide)
- Pld1 (phospholipase D1)
- Ppp1r12b (protein phosphatase 1, regulatory subunit 12B)
- Rac1 (Rac family small GTPase 1)
- Vav3 (vav guanine nucleotide exchange factor 3)
- Wasf1 (WASP family, member 1)
